Organism: Drosophila melanogaster
Source: Alliance of Genome Resources curated wild-type expression

Genes expressed here (5):
- ChAT (Choline acetyltransferase): (third instar larval stage, in situ reporter) PMID:18205208
- ey (eyeless): (first instar larval stage, immunohistochemistry) PMID:27455861
- ple (pale): (third instar larval stage, in situ reporter) PMID:18205208
- sNPF (short neuropeptide F precursor): (third instar larval stage, immunohistochemistry) PMID:18205208
- Tdc2 (Tyrosine decarboxylase 2): (third instar larval stage, in situ reporter) PMID:24752702

Structure: vertical lobe of larval mushroom body
The vertical lobe of the larval mushroom body (Pauls et al., 2010).
Identifier: FBbt:00110189
Parent terms: is a mushroom body vertical lobe; part of lobe system of larval mushroom body
